SCAR complex
Bos taurus, Gene Ontology annotations

A pentameric complex that includes orthologues of human PIR121, Nap1, Abi, SCAR, and HSPC300 and regulates actin polymerization and/or depolymerization through small GTPase mediated signal transduction.

Identifier: GO:0031209
Synonyms: WAVE complex; WAVE regulatory complex
Parent terms: is a protein-containing complex; part of cytoplasm
Aspect: cellular component
Evidence codes: IBA biological aspect of ancestor; IEA electronic annotation

Genes annotated directly (5):
- WASF3 (WASP family member 3): part of, IBA
- WASF2 (WASP family member 2): part of, IBA; IEA
- CYFIP1 (cytoplasmic FMR1 interacting protein 1): part of, IBA; IEA
- WASF1 (WASP family member 1): part of, IBA
- ABI2 (abl interactor 2): part of, IBA

Genes annotated directly: part of, IEA (5):
ABI1 NCKAP1 CYFIP2 ABI3 NCKAP1L
